GO term: mitochondrion-plasma membrane adaptor activity
Species: Schizosaccharomyces pombe
Database: Gene Ontology annotations
Description: The binding activity of a molecule that brings together a mitochondrial outer membrane and a plasma membrane either via membrane lipid binding or by interacting with a mitochondrial outer membrane protein, to establish or maintain the localization of the mitochondrion.
Identifier: GO:0140443
Synonyms: mitochondrion plasma membrane adaptor activity; mitochondrion plasma membrane tether activity; plasma membrane-mitochondrion adaptor activity; plasma membrane-mitochondrion tether activity
Parent terms: is a membrane-membrane adaptor activity
Aspect: molecular function
Evidence codes: IMP mutant phenotype

Genes annotated directly (1):
- num1 (dynein-anchoring factor Num1): enables, IMP (happens during meiotic cell cycle phase; part of mitochondrion localization) PMID:31582398
